interleukin-12 complex
Gallus gallus, Gene Ontology annotations

A protein complex that is composed of an interleukin-12 alpha (p35, product of the IL12A gene) and an interleukin-12 beta subunit (p40, product of the IL12B gene) and is secreted into the extracellular space.

Identifier: GO:0043514
Synonyms: IL-12 complex
Parent terms: is a extracellular protein-containing complex
Aspect: cellular component
Evidence codes: IBA biological aspect of ancestor; IEA electronic annotation

Genes annotated directly (4):
- CRLF2 (cytokine receptor-like factor 2): part of, IBA
- IL12A (interleukin 12A): part of, IBA; IEA
- IL12B (interleukin 12B): part of, IBA; IEA
- IL12B2 (interleukin 12 beta 2): part of, IBA
